Mouse 322 L6 CT CTX
Mus musculus, Enrichr library Allen Brain Atlas 10x scRNA 2021

Set type: marker genes of a cell type
Resource: https://portal.brain-map.org/

Up-regulated or higher (14):
- 4833439L19Rik (RIKEN cDNA 4833439L19 gene)
- Ccdc12 (coiled-coil domain containing 12)
- Cxxc5 (CXXC finger 5)
- Gm11418 (predicted gene 11418)
- Hivep1 (human immunodeficiency virus type I enhancer binding protein 1)
- Ikzf2 (IKAROS family zinc finger 2)
- Lmo1 (LIM domain only 1)
- Macrod1 (mono-ADP ribosylhydrolase 1)
- Map3k5 (mitogen-activated protein kinase kinase kinase 5)
- Phlda3 (pleckstrin homology like domain, family A, member 3)
- Rnf180 (ring finger protein 180)
- Rprm (reprimo, TP53 dependent G2 arrest mediator candidate)
- Sostdc1 (sclerostin domain containing 1)
- Wwc1 (WW, C2 and coiled-coil domain containing 1)

Down-regulated or lower (7):
- Chrm3 (cholinergic receptor, muscarinic 3, cardiac)
- Dpp6 (dipeptidylpeptidase 6)
- Kctd16 (potassium channel tetramerisation domain containing 16)
- Nxph1 (neurexophilin 1)
- Tenm4 (teneurin transmembrane protein 4)
- Timp2 (tissue inhibitor of metalloproteinase 2)
- Tmem178b (transmembrane protein 178B)
